Organism: Mus musculus
Source: miEAA, NPInter mature

microRNAs (11):
mmu-miR-877-5p, mmu-miR-539-3p, mmu-miR-488-3p, mmu-miR-1193-3p, mmu-miR-146a-5p, mmu-miR-409-3p, mmu-miR-379-5p, mmu-miR-323-3p, mmu-miR-146b-5p, mmu-miR-493-3p, mmu-miR-154-5p

microRNA set: NONMMUG030299
